# KAT2B

Organism: Homo sapiens
Source: Harmonizome dataset Pathway Commons Protein-Protein Interactions
Set type: interacting protein
Association: protein-protein associations from low-throughput or high-throughput protein-protein interaction data
Measurement: association by data aggregation

K(lysine) acetyltransferase 2B. CBP and p300 are large nuclear proteins that bind to many sequence-specific factors involved in cell growth and/or differentiation, including c-jun and the adenoviral oncoprotein E1A. The protein encoded by this gene associates with p300/CBP. It has in vitro and in vivo binding activity with CBP and p300, and competes with E1A for binding sites in p300/CBP. It has histone acetyl transferase activity with core histones and nucleosome core particles, indicating that this protein plays a direct role in transcriptional regulation. [provided by RefSeq, Jul 2008] (NCBI Entrez Gene Database, 8850)

Genes (187):
ACTN1, ACTN2, AKT1, AR, ATF4, ATXN3, BMAL1, BRCA2, BUB1B, CCNA2, CCND1, CDC25B, CDCA4, CDK2, CDK8, CDKN1A, CDKN1B, CDT1, CEBPB, CEP250, CHEK2, CIITA, CLOCK, CNTN2, CREBBP,
CTBP1, CTBP2, CTNNB1, CUX1, DACH2, DDB1, DDB2, DDX17, DEK, DNMT1, DR1, E2F1, EHMT2, EIF5A, EP300, ESRRA, ETV1, FOXO3, GATAD2A, GATAD2B, GOLGA6B, H1-5, H2AC4, H2AX, H2BC3,
H3-3A, H3-4, H3C15, H3C2, H4C6, HAT1, HDAC1, HDAC3, HDAC9, HIF1A, HIPK2, HMGA1, HMGN2, HNF1A, HSD11B2, HTT, ING1, IRF1, IRF2, IRF5, IRF7, JDP2, KAT2A, KIF11, KLF13,
KLF15, KLF8, MAPK14, MBIP, MDM2, MECOM, MED21, MEF2D, MRFAP1, MYB, MYC, MYOD1, MYSM1, NCOA1, NCOA2, NCOA3, NCOA4, NFATC1, NFE2, NFYA, NFYB, NFYC, NKX3-1, NOTCH1, NOTCH3,
NPAS2, NR1H3, NR4A1, NRIP1, ONECUT1, PARP1, PDK1, PGR, PNMA1, POLR2A, PPA1, PPP1CC, PRKDC, PTEN, RAB11A, RARA, RB1, RBPJ, RELA, RPS6KB1, RPS6KB2, RUNX2, SAT2, SATB1, SERBP1,
SERTAD1, SERTAD2, SF3B3, SIAH2, SIRT1, SIRT2, SMAD1, SMAD2, SMAD3, SMAD4, SMAD7, SMAD9, SMARCA2, SMARCA4, SMARCB1, SRC, SRCAP, SREBF1, SUPT3H, SUPT7L, TACC2, TACC3, TADA1, TADA2A, TADA3,
TAF1, TAF10, TAF12, TAF15, TAF1A, TAF1B, TAF1C, TAF1D, TAF2, TAF4, TAF5, TAF5L, TAF6, TAF6L, TAF7, TAF9, TAL1, TBP, TCF3, TMF1, TOP2B, TP53, TP73, TRRAP, TTF1,
TWIST1, UBC, UBE2D1, UBE2D3, USF1, USF2, VHL, WDR5, XRCC5, XRCC6, YEATS2, YY1

Link: http://www.ncbi.nlm.nih.gov/gene/8850
